Organism: Homo sapiens
Source: Probes & Drugs

Targets (4):
- TSPO (translocator protein): biochemical pActivity 5.73
- TMEM97 (transmembrane protein 97): biochemical pActivity 5.67
- CRHR1 (corticotropin releasing hormone receptor 1): antagonist; biochemical pActivity 8.57; cellular pActivity 8.43
- FPR3 (formyl peptide receptor 3): cellular pActivity 5.29

Compound: CP-154526
